mitotic spindle microtubule
Danio rerio, Gene Ontology annotations

Any microtubule that is part of a mitotic spindle; anchored at one spindle pole.

Identifier: GO:1990498
Parent terms: is a spindle microtubule; part of mitotic spindle
Aspect: cellular component
Evidence codes: IBA biological aspect of ancestor; ISS sequence or structural similarity

Genes annotated directly (2):
- haus2 (HAUS augmin like complex subunit 2): is active in, IBA
- haus6 (HAUS augmin like complex subunit 6): is active in, IBA | located in, ISS
